ventral midline determination (GO:0007371)
Homo sapiens, miEAA, GO Annotations indirect mature

microRNAs (7):
- hsa-miR-125b-5p
- hsa-miR-20a-3p
- hsa-miR-218-5p
- hsa-miR-324-5p
- hsa-miR-326
- hsa-miR-331-3p
- hsa-miR-338-3p
